GO term: steroid dehydrogenase activity, acting on the CH-OH group of donors, NAD or NADP as acceptor
Species: Caenorhabditis elegans
Database: Gene Ontology annotations
Description: Catalysis of an oxidation-reduction (redox) reaction in which a CH-OH group acts as a hydrogen or electron donor and reduces NAD+ or NADP, and in which one substrate is a sterol derivative.
Identifier: GO:0033764
Parent terms: is a steroid dehydrogenase activity; is a oxidoreductase activity, acting on the CH-OH group of donors, NAD or NADP as acceptor
Child terms with annotated genes: 3-beta-hydroxy-Delta5-steroid dehydrogenase (NAD+) activity (1); estradiol 17-beta-dehydrogenase [NAD(P)+] activity (3); 17-beta-hydroxysteroid dehydrogenase (NAD+) activity (2); androstan-3-alpha,17-beta-diol dehydrogenase (NAD+) activity (1); 17-beta-hydroxysteroid dehydrogenase (NADP+) activity (1)
Aspect: molecular function
Evidence codes: IEA electronic annotation

Genes annotated directly (1):
- dhs-5 (putative oxidoreductase dhs-5): enables, IEA

Further genes annotated to more specific terms (5):
ard-1 dhs-11 dhs-25 hsd-1 let-767
